Gene list: MP:0009541 increased thymocyte apoptosis
Species: Mus musculus
Database: Enrichr library MGI Mammalian Phenotype 2017
Set type: genes associated with a phenotype

Genes (21):
Bcl11b, Birc6, Braf, Cops6, Dnmt3b, Faim, Il15ra, Ing1, Kifap3, Pnp, Ripk1, Rnf8, Rorc, Rps27l, Runx1, St14, Stat3, Tle4, Trp53, Trp73, Twsg1
